# syndromic X-linked intellectual disability Siderius type

Organism: Homo sapiens
Source: Rat Genome Database disease ontology annotations
Evidence codes: EXP inferred from experiment; IAGP association of genotype and phenotype; ISS sequence or structural similarity

A syndromic X-linked intellectual disability characterized by mild to moderate intellectual disability, long face and a broad nasal tip with in some cases cleft lip/palate, preaxial polydactyly and cryptorchidism that has material basis in mutation in the PHF8 gene on chromosome Xp11.22.

Genes annotated directly (1):
- PHF8 (PHD finger protein 8): EXP from CTD; IAGP from ClinVar; IAGP from OMIM; 3 more

Identifier: DOID:0060812
Synonyms: MRXSSD; PHF8-related condition; Siderius Hamel syndrome; Siderius X-linked mental retardation syndrome; syndromic X-linked intellectual developmental disorder, Siderius type; syndromic X-linked mental retardation, Siderius type
Parent terms: is a syndromic X-linked intellectual disability; is a X-linked recessive disease; is a syndrome
